Organism: Homo sapiens
Source: Enrichr library Rummagene signatures
Set type: gene sets mined from supplementary tables of open-access papers
Resource: https://rummagene.com/

Labelled down (387):
ACLY, ACSL3, ACTL6A, ADD3, ADRM1, ALYREF, AMPH, ANLN, ANO4, ANTKMT, APEH, APOBEC3B, APOBEC3D, APOBEC3F, APOBEC3G, APOBEC3H, ARHGAP19, ARL6IP1, ARL6IP6, ARSJ, ASPM, ATL1, ATP11C, AURKA, AURKB,
B3GALT6, BARD1, BCKDK, BCL2L12, BIRC5, BOP1, BUB1, BUB1B, BUB3, CAMKMT, CAV1, CBX5, CCDC15, CCDC71, CCDC77, CCDC80, CCL2, CCNA2, CCNB1, CCNB2, CCNF, CD47, CDC20, CDC25A, CDC25B,
CDC25C, CDC45, CDC50A, CDCA2, CDCA3, CDCA4, CDCA5, CDCA7, CDCA8, CDKN3, CDT1, CENPA, CENPE, CENPF, CENPK, CENPM, CENPN, CENPW, CEP55, CHN1, CHST15, CKAP2, CKAP2L, CKB, CKS1B,
CKS2, CLDN11, CNKSR3, COL1A2, COL3A1, COX20, CTCFL, DBI, DBNL, DCBLD2, DDIAS, DEPDC1, DHCR24, DIAPH3, DLGAP5, DNAJC9, DPYSL3, DTD1, DTL, DUT, E2F2, ECT2, EGR1, EHBP1, ELF3,
EMG1, ENPP1, ERCC1, ERCC6L, EVL, EXO1, EXOSC3, FABP5, FABP5P3, FANCG, FANCI, FAR1, FBXO5, FEN1, FGF5, FOS, FOSB, FOXM1, FUT8, FZD7, G3BP1, GAS2L3, GBP1, GBP2, GBP3,
GINS2, GINS3, GINS4, GLCE, GLIPR2, GMNN, GMPPB, GTSE1, H2AX, H4C1, H4C11, H4C12, H4C13, H4C14, H4C15, H4C16, H4C2, H4C3, H4C4, H4C5, H4C6, H4C8, H4C9, HAUS1, HAUS8,
HDAC2, HEATR1, HIRIP3, HJURP, HLTF, HMGB2, HMGN2, HMMR, HNRNPA0, HNRNPAB, HNRNPL, HSPA5, HYOU1, IDH1, IDH2, IFNAR1, ILF2, ILF3, INSIG1, KATNB1, KCNK2, KCNMA1, KIF11, KIF14, KIF20A,
KIF20B, KIF22, KIF23, KIF2A, KIF2C, KIF4A, KIF4B, KIFC1, KNSTRN, KPNA2, KRTAP1-1, KRTAP1-3, KRTAP1-4, KRTAP1-5, LANCL1, LHFPL6, LIG1, LIG3, LMNB1, LMNB2, LOXL1, LPCAT3, MACROH2A2, MAD2L1, MAP1B,
MARCKSL1, MB21D2, MCM10, MCM3, MCM4, MCM6, MCM7, MCUB, MED20, MELK, METTL1, MEX3D, MIS18BP1, MRPL12, MRPL39, MSMO1, MSRA, MT1X, MT2A, MTREX, MTX1, MVB12A, MYH10, MYO1C, NCAPD2,
NCAPG, NCAPG2, NDC80, NDRG4, NEK2, NETO2, NLGN1, NPTX1, NREP, NRGN, NT5DC2, NUBP1, NUDT1, NUDT15, NUF2, NUP107, NUP37, NUP88, NUSAP1, OIP5, ORC6, OSR1, PAFAH1B1, PAQR4, PARP1,
PARPBP, PBK, PCDH7, PCLAF, PDCD6IP, PDLIM7, PEG10, PFKL, PHF19, PIGQ, PIMREG, PKD2, PLK1, PLK4, POC1A, POLA2, POLE2, POLR3G, POP5, PPARG, PPP2R1B, PPP2R5C, PRC1, PRIM1, PRMT1,
PRR11, PRRT3, PSIP1, PSMA4, PSRC1, PTRH1, PTTG1, PTTG2, PTTG3P, PTX3, PXMP2, RACGAP1, RAD21, RAD51AP1, RANBP1, RASA1, RBM12, RBMX, REX1BD, RFC3, RFC4, RFC5, RFXANK, RGS20, RHNO1,
RNASEH2A, RNF145, RNF213, RPL10A, RPL29, RPS7, RRM1, RRM2, RRP7A, RRP7BP, SACK1D, SCD, SERBP1, SGO2, SKA1, SKA3, SKP2, SLC25A10, SLC33A2, SLC4A7, SLC7A14, SLFN11, SLFN13, SLIT2, SMARCC2,
SMC2, SMC4, SNCAIP, SNRPA, SOCS1, SOX11, SPC24, SPC25, SPIN4, SREBF1, SRP54, SSBP4, STIL, STMN1, SUV39H1, TACC3, TAF9B, TAX1BP3, TEAD2, TEDC1, TGM2, THOC2, TIMELESS, TK1, TMEFF2,
TMPO, TMSB15A, TOP2A, TOP2B, TOR3A, TPM3, TPX2, TRIOBP, TRIP13, TRMT5, TTK, TUBA1A, TUBA3C, TUBA3D, TUBB, TUBB2B, TUBB3, TUBB4B, TUBG1, TWIST2, TYMS, UBE2C, UBE2E3, UBE2T, UHRF1,
USP1, USP9X, VPS13A, VRK1, WDR54, WIPF1, XRCC5, ZBTB42, ZFP36, ZNF207, ZNF22, ZWINT

Set: PMC3605280-pgen.1003368.s011.xlsx-Sheet1-Suppl Table 3 Common Gene Down-Regulated Z-ratio 2 50 Upon Knockdown Of MALAT1 With Both Antisense Oligo 1 AS1 Or Antisense Oligo 2 AS2 In WI38 Cells
Study: PMC3605280
